# GO0048038 quinone binding

Organism: Homo sapiens
Source: miEAA, miRWalk GO mature

microRNAs (9):
hsa-miR-455-3p, hsa-let-7a-5p, hsa-miR-940, hsa-let-7d-5p, hsa-miR-155-5p, hsa-miR-26b-5p, hsa-miR-504-5p, hsa-miR-125b-2-3p, hsa-miR-1-3p
